Set: abnormal mammary gland duct morphology
Species: Mus musculus (genes given as human orthologs)
Database: Harmonizome dataset MPO Gene-Phenotype Associations
Description: any structural anomaly of the canals that lead from the lobes of the mammary gland to the tip of the nipple and are responsible for carrying milk toward the nipple in a lactating female (Mammalian Phenotype Ontology, MP_0009503)
Link: http://www.informatics.jax.org/searches/Phat.cgi?id=MP:0009503
Set type: phenotype
Association: gene-phenotype associations from phenotyping studies of knockout mice
Measurement: association by various assays depending on phenotype

Genes (45):
ADAM17, AHR, AREG, B4GALT1, BCL2L11, BECN1, BRCA1, BRCA2, CAV1, CBL, CDH3, CEBPB, CEBPD, CITED1, CSF1, DDR1, EDAR, ERBB3, ESR1, ETV4, FGF10, FOXA1, GAL, GPAT4, GSN,
HPRT1, HRAS, ID2, ITGA2, KISS1R, LEP, LIF, MED1, MFGE8, NCOA3, NME1, PGR, PHB1, PRL, RB1, RLN1, ROBO1, SIRT1, SLIT2, STAT5A
